IFI16 (Homo sapiens): relations recorded in curated interaction databases

IFI16 interacts with AAAS (BioGRID) [PMID 25693804]; AATF (BioGRID) [PMID 25693804]; ABCF1 (IntAct/BioGRID) [PMID 25665578, 31665637]; ACADVL (BioGRID) [PMID 25693804]; ACAP2 (BioGRID) [PMID 31665637]; ACIN1 (BioGRID) [PMID 25693804]; ACLY (BioGRID) [PMID 31665637]; ACTB (BioGRID) [PMID 31665637]; ACTR3 (IntAct/BioGRID) [PMID 25665578]; ADAR (IntAct/BioGRID) [PMID 25665578, 25693804]; ADD1 (BioGRID) [PMID 25693804]; AFG2A (BioGRID) [PMID 31665637]; AGO2 (BioGRID) [PMID 25693804]; AGPAT1 (BioGRID) [PMID 33961781]; AHCTF1 (BioGRID) [PMID 25693804]; ANKFY1 (BioGRID) [PMID 31665637]; AP1B1 (BioGRID) [PMID 31665637]; AP2A2 (BioGRID) [PMID 31665637]; APOBEC3B (BioGRID) [PMID 25693804]; APOBEC3C (BioGRID) [PMID 25693804]; APP (BioGRID) [PMID 21832049]; AR (IntAct/BioGRID/HPRD) [PMID 16494870]; ARPC1B (BioGRID) [PMID 36380368]; ASCC3 (BioGRID) [PMID 25693804]; ASPM (BioGRID) [PMID 31665637].
IFI16 interacts with ATAD2 (BioGRID) [PMID 25693804]; ATIC (IntAct/BioGRID) [PMID 25665578]; ATP5F1A (BioGRID) [PMID 31665637]; ATP5F1B (BioGRID) [PMID 31665637]; ATXN10 (IntAct/BioGRID) [PMID 25665578]; AURKA (BioGRID) [PMID 28218735]; BAZ1B (BioGRID) [PMID 25693804]; BAZ2A (BioGRID) [PMID 25693804]; BCAS2 (BioGRID) [PMID 31665637]; BMI1 (IntAct/BioGRID) [PMID 34316702]; BMS1 (IntAct/BioGRID) [PMID 25665578, 25693804, 31665637]; BOP1 (IntAct/BioGRID) [PMID 25665578, 25693804]; BRCA1 (IntAct/BioGRID/HPRD) [PMID 14654789, 26121674, 27764250]; BRD1 (BioGRID) [PMID 25693804]; BRD4 (BioGRID) [PMID 32416067]; BRIX1 (IntAct/BioGRID) [PMID 25665578, 25693804, 31665637]; BTF3 (IntAct/BioGRID) [PMID 25665578, 25693804]; BUD13 (BioGRID) [PMID 33961781]; BYSL (BioGRID) [PMID 25693804]; C1QBP (IntAct/BioGRID) [PMID 25665578]; C7orf50 (IntAct/BioGRID) [PMID 25665578]; C8orf33 (BioGRID) [PMID 25693804, 31665637]; CACYBP (IntAct/BioGRID) [PMID 25665578]; CAMK2D (BioGRID) [PMID 25665578]; CAPRIN1 (IntAct/BioGRID) [PMID 25665578, 31665637].
IFI16 interacts with CARM1 (BioGRID) [PMID 25693804]; CASP1 (BioGRID) [PMID 26121674]; CBX1 (BioGRID) [PMID 25693804]; CBX3 (BioGRID) [PMID 25693804]; CBX5 (BioGRID) [PMID 25693804]; CCAR2 (IntAct/BioGRID) [PMID 25665578]; CCDC137 (BioGRID) [PMID 25693804]; CCDC86 (BioGRID) [PMID 25693804]; CCT5 (BioGRID) [PMID 31665637]; CCT6A (BioGRID) [PMID 31665637]; CCT8 (BioGRID) [PMID 31665637]; CDC40 (BioGRID) [PMID 31665637]; CDC42 (BioGRID) [PMID 25693804]; CDC5L (BioGRID) [PMID 31665637]; CDK1 (BioGRID) [PMID 25693804]; CDK11B (BioGRID) [PMID 31665637]; CEBPZ (IntAct/BioGRID) [PMID 25665578, 25693804]; CENPB (BioGRID) [PMID 25693804]; CENPV (IntAct/BioGRID) [PMID 25665578, 25693804]; CEP170 (BioGRID) [PMID 25693804]; CGAS (BioGRID) [PMID 27764250, 30471916]; CHD4 (IntAct/BioGRID) [PMID 25665578]; CHMP4C (BioGRID) [PMID 31586073]; CIITA (BioGRID) [PMID 31665637]; CIT (BioGRID) [PMID 31586073].
IFI16 interacts with CKAP5 (BioGRID) [PMID 25693804]; CNOT1 (BioGRID) [PMID 25693804]; COIL (BioGRID) [PMID 25693804]; COPA (IntAct/BioGRID) [PMID 25665578]; CRNKL1 (BioGRID) [PMID 25693804]; CSNK2A1 (HPRD) [PMID 11115400]; CSNK2A2 (BioGRID) [PMID 25693804]; CSNK2A3 (BioGRID) [PMID 31665637]; CSNK2B (BioGRID) [PMID 25693804]; CSTA (BioGRID) [PMID 31665637]; CTCF (BioGRID) [PMID 25693804]; CTNND1 (BioGRID) [PMID 25693804]; CTSD (IntAct/BioGRID) [PMID 25665578]; CUL4A (BioGRID) [PMID 25693804]; CXCR6 (BioGRID) [PMID 25693804]; DBP (BioGRID) [PMID 25693804]; DCAF13 (IntAct/BioGRID) [PMID 25665578, 25693804, 33961781]; DCTN2 (BioGRID) [PMID 31665637]; DDX1 (BioGRID) [PMID 31665637]; DDX10 (IntAct/BioGRID) [PMID 25665578, 25693804, 31665637]; DDX18 (IntAct/BioGRID) [PMID 25665578, 25693804, 31665637]; DDX21 (IntAct/BioGRID) [PMID 25665578, 31665637]; DDX23 (BioGRID) [PMID 31665637]; DDX24 (IntAct/BioGRID) [PMID 25665578, 25693804, 31665637]; DDX27 (IntAct/BioGRID) [PMID 25665578, 25693804].
IFI16 interacts with DDX28 (BioGRID) [PMID 25693804]; DDX39A (BioGRID) [PMID 31665637]; DDX3X (BioGRID) [PMID 31665637]; DDX41 (BioGRID) [PMID 31665637]; DDX47 (BioGRID) [PMID 25693804, 31665637]; DDX5 (BioGRID) [PMID 31665637]; DDX50 (IntAct/BioGRID) [PMID 25665578]; DDX51 (BioGRID) [PMID 25693804, 31665637]; DDX52 (BioGRID) [PMID 25693804, 31665637]; DDX54 (IntAct/BioGRID) [PMID 25665578, 25693804, 31665637]; DDX55 (BioGRID) [PMID 31665637]; DDX56 (BioGRID) [PMID 25693804, 31665637]; DDX60L (BioGRID) [PMID 25693804]; DHX15 (BioGRID) [PMID 31665637]; DHX16 (BioGRID) [PMID 25693804]; DHX29 (BioGRID) [PMID 25693804]; DHX30 (BioGRID) [PMID 25693804, 31665637]; DHX33 (BioGRID) [PMID 25693804]; DHX36 (BioGRID) [PMID 25693804]; DHX37 (BioGRID) [PMID 31665637]; DHX38 (BioGRID) [PMID 31665637]; DHX57 (BioGRID) [PMID 25693804]; DHX58 (IntAct/BioGRID) [PMID 30833792]; DHX8 (BioGRID) [PMID 25693804]; DHX9 (BioGRID) [PMID 31665637].
IFI16 interacts with DKC1 (IntAct/BioGRID) [PMID 25665578, 25693804]; DLAT (BioGRID) [PMID 31665637]; DNAJB11 (BioGRID) [PMID 31665637]; DNAJC10 (BioGRID) [PMID 25693804]; DNAJC9 (IntAct/BioGRID) [PMID 25665578]; DNMT1 (IntAct/BioGRID) [PMID 25665578]; DNTTIP2 (IntAct/BioGRID) [PMID 25665578, 25693804]; DOCK7 (BioGRID) [PMID 25693804]; DOT1L (BioGRID) [PMID 35850772]; DRG1 (BioGRID) [PMID 31665637]; DTHD1 (BioGRID) [PMID 31665637]; DYNLL1 (BioGRID) [PMID 25693804]; E2F1 (IntAct) [PMID 12894224]; E2F7 (BioGRID) [PMID 31665637]; E4F1 (BioGRID) [PMID 31665637]; EBNA1BP2 (IntAct/BioGRID) [PMID 25665578, 25693804, 31665637]; EDC4 (BioGRID) [PMID 25693804]; EEF2 (BioGRID) [PMID 31665637]; EFTUD2 (BioGRID) [PMID 31665637]; EGFR (BioGRID) [PMID 25754235]; EIF2AK2 (BioGRID) [PMID 25693804, 31665637]; EIF2B1 (BioGRID) [PMID 31665637]; EIF2S3 (BioGRID) [PMID 31665637]; EIF3A (IntAct/BioGRID) [PMID 25665578]; EIF3C (IntAct/BioGRID) [PMID 25665578, 31665637].
IFI16 interacts with EIF3F (BioGRID) [PMID 31665637]; EIF3K (BioGRID) [PMID 25693804]; EIF3L (IntAct/BioGRID) [PMID 25665578]; EIF4B (BioGRID) [PMID 31665637]; EIF6 (BioGRID) [PMID 25693804]; ELOA (BioGRID) [PMID 31665637]; ELOC (BioGRID) [PMID 25693804]; EMG1 (IntAct/BioGRID) [PMID 25665578, 25693804]; ENO1 (BioGRID) [PMID 31665637]; EP300 (BioGRID) [PMID 27764250]; ESF1 (BioGRID) [PMID 25693804]; EXOSC10 (IntAct/BioGRID) [PMID 25665578, 25693804, 31665637]; EXOSC2 (BioGRID) [PMID 25693804]; EXOSC3 (BioGRID) [PMID 25693804]; EXOSC4 (BioGRID) [PMID 25693804, 31665637]; EXOSC6 (IntAct/BioGRID) [PMID 25665578, 25693804, 31665637]; EXOSC7 (BioGRID) [PMID 25693804]; EXOSC8 (BioGRID) [PMID 25693804]; FBP1 (BioGRID) [PMID 32041737]; FBXW11 (BioGRID) [PMID 25693804]; FBXW7 (BioGRID) [PMID 33658012]; FCF1 (BioGRID) [PMID 25693804]; FEN1 (IntAct/BioGRID) [PMID 25665578]; FGF2 (BioGRID) [PMID 25693804]; FHL2 (BioGRID) [PMID 25693804].
IFI16 interacts with FKBP4 (IntAct/BioGRID) [PMID 25665578]; FLII (BioGRID) [PMID 25693804]; FLNA (BioGRID) [PMID 31665637]; FMR1 (BioGRID) [PMID 25693804]; FTSJ3 (IntAct/BioGRID) [PMID 25665578, 25693804, 31665637]; FXR1 (BioGRID) [PMID 25693804, 31665637]; FXR2 (BioGRID) [PMID 25693804, 31665637]; G3BP1 (IntAct/BioGRID) [PMID 25665578]; G3BP2 (BioGRID) [PMID 31665637]; GART (BioGRID) [PMID 31665637]; GLE1 (BioGRID) [PMID 25693804]; GLYR1 (BioGRID) [PMID 25665578, 25693804, 31665637]; GNL2 (IntAct/BioGRID) [PMID 25665578, 25693804, 31665637]; GNL3 (IntAct/BioGRID) [PMID 25665578, 25693804, 31665637]; GPATCH4 (BioGRID) [PMID 31665637]; GRSF1 (BioGRID) [PMID 31665637]; GRWD1 (BioGRID) [PMID 25665578, 25693804, 31665637]; GSDMA (BioGRID) [PMID 25693804]; GTF3C2 (BioGRID) [PMID 31665637]; GTF3C3 (BioGRID) [PMID 31665637]; GTF3C4 (BioGRID) [PMID 31665637]; GTF3C5 (BioGRID) [PMID 31665637]; GTPBP10 (BioGRID) [PMID 31665637]; GTPBP4 (IntAct/BioGRID) [PMID 25665578, 25693804]; H1-0 (BioGRID) [PMID 25693804].
IFI16 interacts with H1-10 (IntAct/BioGRID) [PMID 25665578, 31665637]; H1-2 (IntAct/BioGRID) [PMID 25665578]; H1-3 (BioGRID) [PMID 31665637]; H1-4 (IntAct/BioGRID) [PMID 25665578]; H2AX (IntAct/BioGRID) [PMID 25665578]; H2BC21 (BioGRID) [PMID 27764250]; H4C1 (BioGRID) [PMID 30804502]; H4C11 (BioGRID) [PMID 30804502]; H4C12 (BioGRID) [PMID 30804502]; H4C13 (BioGRID) [PMID 30804502]; H4C14 (BioGRID) [PMID 30804502]; H4C15 (BioGRID) [PMID 30804502]; H4C16 (BioGRID) [PMID 30804502]; H4C2 (BioGRID) [PMID 30804502]; H4C3 (BioGRID) [PMID 30804502]; H4C4 (BioGRID) [PMID 30804502]; H4C5 (BioGRID) [PMID 30804502]; H4C6 (BioGRID) [PMID 30804502]; H4C8 (BioGRID) [PMID 30804502]; H4C9 (BioGRID) [PMID 30804502]; HACD3 (BioGRID) [PMID 25693804]; HAT1 (IntAct/BioGRID) [PMID 25665578]; HEATR1 (BioGRID) [PMID 25693804]; HEATR5B (BioGRID) [PMID 31665637]; HELZ (IntAct/BioGRID) [PMID 25665578].
IFI16 interacts with HELZ2 (BioGRID) [PMID 25693804]; HERC5 (BioGRID) [PMID 31665637, 35671810]; HLA-A (BioGRID) [PMID 25693804]; HLA-C (BioGRID) [PMID 25693804]; HNRNPA1 (BioGRID) [PMID 31665637]; HNRNPA1L2 (BioGRID) [PMID 31665637]; HNRNPAB (BioGRID) [PMID 31665637]; HNRNPCL3 (BioGRID) [PMID 31665637]; HNRNPD (BioGRID) [PMID 31665637]; HNRNPF (BioGRID) [PMID 31665637]; HNRNPH1 (BioGRID) [PMID 31665637]; HNRNPK (BioGRID) [PMID 31665637]; HNRNPL (BioGRID) [PMID 31665637]; HNRNPM (BioGRID) [PMID 31665637]; HNRNPU (IntAct/BioGRID) [PMID 26496610, 31665637]; HNRNPUL1 (BioGRID) [PMID 31665637]; HOXA3 (BioGRID) [PMID 31665637]; HP1BP3 (IntAct/BioGRID) [PMID 25665578, 25693804]; HSP90AA1 (BioGRID) [PMID 31665637]; HSP90B1 (BioGRID) [PMID 31665637]; HSPA1A (BioGRID) [PMID 31665637]; HSPA1B (BioGRID) [PMID 31665637]; HSPA4 (BioGRID) [PMID 31665637]; HSPA4L (IntAct/BioGRID) [PMID 25665578]; HSPA5 (BioGRID) [PMID 31665637].
IFI16 interacts with HSPA7 (BioGRID) [PMID 31665637]; HSPA8 (BioGRID) [PMID 31665637]; HSPA9 (BioGRID) [PMID 31665637]; HSPD1 (BioGRID) [PMID 31665637]; HSPH1 (BioGRID) [PMID 31665637]; HUWE1 (BioGRID) [PMID 25693804]; ICAM1 (BioGRID) [PMID 23463506]; ID1 (HPRD) [PMID 11940648]; ID2 (HPRD) [PMID 11940648]; ID3 (HPRD) [PMID 11940648]; IFIT2 (BioGRID) [PMID 25693804]; IGF2BP1 (BioGRID) [PMID 31665637]; IGF2BP2 (BioGRID) [PMID 31665637]; IGHMBP2 (BioGRID) [PMID 31665637]; IGSF8 (BioGRID) [PMID 23463506]; ILF2 (BioGRID) [PMID 31665637]; ILF3 (BioGRID) [PMID 31665637]; IMP4 (BioGRID) [PMID 25693804]; INCENP (BioGRID) [PMID 25693804]; INF2 (BioGRID) [PMID 25693804]; IPO7 (BioGRID) [PMID 25693804]; IPO8 (BioGRID) [PMID 31665637]; ISG20L2 (BioGRID) [PMID 31665637]; ITPRID2 (BioGRID) [PMID 25693804]; IVNS1ABP (BioGRID) [PMID 31665637].
IFI16 interacts with JAK1 (BioGRID) [PMID 31665637]; JUN (BioGRID) [PMID 31665637]; KARS1 (BioGRID) [PMID 31665637]; KAT7 (BioGRID) [PMID 25693804]; KHDRBS3 (BioGRID) [PMID 25693804]; KIF11 (BioGRID) [PMID 31665637]; KIF14 (BioGRID) [PMID 31586073]; KIF20A (BioGRID) [PMID 31586073]; KIF23 (BioGRID) [PMID 25693804]; KIF5B (IntAct/BioGRID) [PMID 25665578]; KNOP1 (BioGRID) [PMID 31665637]; KPNA2 (BioGRID) [PMID 31665637]; KRI1 (IntAct/BioGRID) [PMID 25665578, 25693804]; KRR1 (IntAct/BioGRID) [PMID 25665578, 25693804]; KTN1 (BioGRID) [PMID 31665637]; LARP1 (BioGRID) [PMID 25693804, 31665637]; LARP4 (BioGRID) [PMID 25665578]; LARP4B (IntAct/BioGRID) [PMID 25665578, 25693804]; LARP7 (BioGRID) [PMID 25693804]; LAS1L (IntAct/BioGRID) [PMID 25665578, 25693804]; LEMD2 (BioGRID) [PMID 25693804]; LGALS7 (BioGRID) [PMID 25693804]; LGALS7B (BioGRID) [PMID 25693804]; LIG3 (BioGRID) [PMID 31665637]; LLPH (IntAct/BioGRID) [PMID 25665578].
IFI16 interacts with LRCH3 (BioGRID) [PMID 33961781]; LRRFIP1 (BioGRID) [PMID 25693804]; LRRFIP2 (BioGRID) [PMID 25693804]; LSM12 (BioGRID) [PMID 25693804]; LUC7L (BioGRID) [PMID 31665637]; LYAR (IntAct/BioGRID) [PMID 25665578, 25693804, 31665637]; LZTR1 (BioGRID) [PMID 25693804]; MACROH2A1 (BioGRID) [PMID 25693804]; MACROH2A2 (BioGRID) [PMID 25693804]; MAGED2 (BioGRID) [PMID 31665637]; MAK16 (IntAct/BioGRID) [PMID 25665578, 25693804]; MAP1B (IntAct/BioGRID) [PMID 25665578, 31665637]; MAP7D1 (BioGRID) [PMID 31665637]; MAPK3 (BioGRID) [PMID 25693804]; MARK2 (BioGRID) [PMID 31665637]; MARS1 (BioGRID) [PMID 31665637]; MAT2A (IntAct/BioGRID) [PMID 25665578, 31665637]; MATR3 (BioGRID) [PMID 31665637]; MBD2 (BioGRID) [PMID 25693804]; MBNL1 (BioGRID) [PMID 33961781]; MCM3AP (BioGRID) [PMID 25693804]; MCM4 (IntAct/BioGRID) [PMID 25665578]; MCM6 (BioGRID) [PMID 31665637]; MCM7 (BioGRID) [PMID 31665637]; MDC1 (BioGRID) [PMID 25665578].
IFI16 interacts with MDM2 (BioGRID) [PMID 24147044]; MEAK7 (BioGRID) [PMID 25693804]; MEN1 (BioGRID) [PMID 35850772]; MKI67 (IntAct/BioGRID) [PMID 25665578, 25693804, 26949251]; MORF4L2 (BioGRID) [PMID 31665637]; MOV10 (IntAct/BioGRID) [PMID 25665578]; MPHOSPH10 (IntAct/BioGRID) [PMID 25665578, 25693804]; MPHOSPH8 (BioGRID) [PMID 25693804]; MPRIP (BioGRID) [PMID 33961781]; MRM3 (BioGRID) [PMID 31665637]; MRPL46 (BioGRID) [PMID 31665637]; MRTO4 (IntAct/BioGRID) [PMID 25665578, 25693804]; MSH6 (IntAct/BioGRID) [PMID 25665578]; MTDH (BioGRID) [PMID 31665637]; MTREX (IntAct/BioGRID) [PMID 25665578, 25693804, 31665637]; MYBBP1A (IntAct/BioGRID) [PMID 25665578, 31665637]; MYC (BioGRID) [PMID 29467282, 35013218]; MYH14 (BioGRID) [PMID 33961781]; MYO1E (BioGRID) [PMID 33961781]; NARS1 (IntAct/BioGRID) [PMID 25665578]; NAT10 (IntAct/BioGRID) [PMID 25665578, 25693804, 31665637]; NCBP1 (BioGRID) [PMID 25693804]; NCBP3 (BioGRID) [PMID 25693804]; NCL (BioGRID) [PMID 31665637]; NDC1 (BioGRID) [PMID 25693804].
IFI16 interacts with NEMF (BioGRID) [PMID 25693804]; NFATC1 (BioGRID) [PMID 27637333]; NFATC2 (BioGRID) [PMID 27637333]; NGDN (IntAct/BioGRID) [PMID 25665578, 25693804]; NHP2 (BioGRID) [PMID 25693804]; NIFK (IntAct/BioGRID) [PMID 25665578, 25693804]; NKRF (IntAct/BioGRID) [PMID 25665578, 25693804, 31665637]; NKX2-1 (BioGRID) [PMID 28192407]; NLE1 (BioGRID) [PMID 25693804]; NMNAT1 (BioGRID) [PMID 25693804]; NOC2L (IntAct/BioGRID) [PMID 25665578, 25693804, 31665637]; NOC3L (IntAct/BioGRID) [PMID 25665578, 25693804, 31665637]; NOC4L (BioGRID) [PMID 25693804]; NOL10 (IntAct/BioGRID) [PMID 25665578, 25693804]; NOL11 (IntAct/BioGRID) [PMID 25665578, 25693804]; NOL6 (IntAct/BioGRID) [PMID 25665578, 25693804]; NOL9 (BioGRID) [PMID 25693804]; NOP14 (IntAct/BioGRID) [PMID 25665578]; NOP16 (IntAct/BioGRID) [PMID 25665578, 25693804]; NOP2 (IntAct/BioGRID) [PMID 25665578, 31665637]; NOP53 (IntAct/BioGRID) [PMID 25665578, 31665637]; NOP56 (BioGRID) [PMID 31665637]; NOP58 (IntAct/BioGRID) [PMID 25665578]; NOTCH1 (IntAct/BioGRID) [PMID 23022380]; NSA2 (IntAct/BioGRID) [PMID 25665578, 25693804].
IFI16 interacts with NSD2 (BioGRID) [PMID 25693804]; NSUN2 (IntAct/BioGRID) [PMID 25665578, 31665637]; NUDT5 (IntAct/BioGRID) [PMID 25665578]; NUFIP2 (IntAct/BioGRID) [PMID 25665578]; NUMA1 (BioGRID) [PMID 25693804]; NUP107 (BioGRID) [PMID 25693804]; NUP133 (BioGRID) [PMID 25693804]; NUP153 (BioGRID) [PMID 25693804]; NUP160 (BioGRID) [PMID 25693804]; NUP188 (BioGRID) [PMID 25693804]; NUP205 (BioGRID) [PMID 25693804]; NUP214 (BioGRID) [PMID 25693804]; NUP35 (BioGRID) [PMID 25693804]; NUP37 (BioGRID) [PMID 25693804]; NUP43 (BioGRID) [PMID 25693804]; NUP50 (BioGRID) [PMID 25693804]; NUP54 (BioGRID) [PMID 25693804]; NUP58 (BioGRID) [PMID 25693804]; NUP62 (BioGRID) [PMID 25693804]; NUP85 (BioGRID) [PMID 25693804]; NUP88 (BioGRID) [PMID 25693804]; NUP93 (BioGRID) [PMID 25693804]; NUP98 (BioGRID) [PMID 25693804]; NVL (IntAct/BioGRID) [PMID 25665578, 25693804, 31665637]; NXF1 (BioGRID) [PMID 25693804, 31665637].
IFI16 interacts with OBI1 (BioGRID) [PMID 31665637]; OBSCN (BioGRID) [PMID 31665637]; OSBPL8 (BioGRID) [PMID 25693804]; OTUD4 (BioGRID) [PMID 31665637]; PABPC1 (IntAct/BioGRID) [PMID 25665578, 31665637]; PABPC4 (IntAct/BioGRID) [PMID 25665578]; PAEP (BioGRID) [PMID 25693804]; PAF1 (BioGRID) [PMID 25693804]; PAK1IP1 (BioGRID) [PMID 25693804]; PARP1 (BioGRID) [PMID 31665637]; PBRM1 (BioGRID) [PMID 25693804]; PCBP2 (BioGRID) [PMID 31665637]; PCGF6 (BioGRID) [PMID 31665637]; PCID2 (BioGRID) [PMID 25693804]; PDAP1 (BioGRID) [PMID 25693804]; PDCD11 (IntAct/BioGRID) [PMID 25665578, 25693804, 31665637]; PDCD6IP (BioGRID) [PMID 25693804]; PDHA1 (BioGRID) [PMID 31665637]; PDIA4 (IntAct/BioGRID) [PMID 25665578]; PDIA6 (BioGRID) [PMID 31665637]; PEG10 (IntAct/BioGRID) [PMID 25665578]; PELO (IntAct/BioGRID) [PMID 25665578]; PELP1 (IntAct/BioGRID) [PMID 25665578, 25693804]; PES1 (IntAct/BioGRID) [PMID 25665578, 25693804, 31665637]; PGAM1 (BioGRID) [PMID 31665637].
IFI16 interacts with PHB1 (BioGRID) [PMID 31665637]; PHF14 (BioGRID) [PMID 25693804]; PHIP (IntAct/BioGRID) [PMID 25665578, 25693804]; PINX1 (BioGRID) [PMID 31665637]; PIP4K2A (BioGRID) [PMID 25693804]; PKM (BioGRID) [PMID 31665637]; PLRG1 (BioGRID) [PMID 25693804]; PLS3 (BioGRID) [PMID 25665578]; PML (BioGRID) [PMID 25693804, 34795231]; PNN (BioGRID) [PMID 25693804]; PNO1 (IntAct/BioGRID) [PMID 25665578]; PNP (IntAct/BioGRID) [PMID 25665578]; POLDIP3 (BioGRID) [PMID 25693804]; POLR1B (BioGRID) [PMID 31665637]; POLR1C (BioGRID) [PMID 31665637]; POLR1E (BioGRID) [PMID 31665637]; POLR2A (BioGRID) [PMID 25693804]; POLR2B (BioGRID) [PMID 25693804]; POM121C (BioGRID) [PMID 25693804]; POP1 (IntAct/BioGRID) [PMID 25665578, 25693804, 31665637]; POP4 (BioGRID) [PMID 25693804]; PPAN (IntAct/BioGRID) [PMID 25665578, 25693804, 31665637]; PPHLN1 (BioGRID) [PMID 25693804]; PPM1B (BioGRID) [PMID 31665637]; PPM1G (IntAct/BioGRID) [PMID 25665578].
IFI16 interacts with PPP1R9A (BioGRID) [PMID 33961781]; PPP2CB (BioGRID) [PMID 25693804]; PPP2R1A (BioGRID) [PMID 31665637]; PRDX4 (BioGRID) [PMID 31665637]; PRKACA (BioGRID) [PMID 31665637]; PRKAR1A (BioGRID) [PMID 25693804]; PRKN (BioGRID) [PMID 35256949]; PRKRA (BioGRID) [PMID 25693804]; PRMT1 (BioGRID) [PMID 31665637]; PRMT5 (BioGRID) [PMID 31665637]; PRPF19 (BioGRID) [PMID 31665637]; PRPF3 (BioGRID) [PMID 31665637]; PRPF31 (BioGRID) [PMID 31665637]; PRPF38A (BioGRID) [PMID 25693804]; PRPF40A (BioGRID) [PMID 25693804]; PRPSAP1 (BioGRID) [PMID 31665637]; PRRC2A (BioGRID) [PMID 25693804]; PSMA4 (BioGRID) [PMID 31665637]; PSMA7 (BioGRID) [PMID 31665637]; PSMC3 (BioGRID) [PMID 31665637]; PSMC4 (BioGRID) [PMID 31665637]; PSMD12 (BioGRID) [PMID 31665637]; PSMD13 (BioGRID) [PMID 31665637]; PSMD2 (BioGRID) [PMID 31665637]; PSMD3 (BioGRID) [PMID 31665637].
IFI16 interacts with PSPC1 (BioGRID) [PMID 25693804, 31665637]; PTPRD (BioGRID) [PMID 31665637]; PTPRN2 (BioGRID) [PMID 31665637]; PUF60 (BioGRID) [PMID 31665637]; PUM3 (IntAct/BioGRID) [PMID 25665578, 25693804, 31665637]; PURA (BioGRID) [PMID 31665637]; PWP1 (IntAct/BioGRID) [PMID 25665578, 25693804]; PWP2 (IntAct/BioGRID) [PMID 25665578, 25693804]; PYCARD (BioGRID) [PMID 26121674, 27764250]; QARS1 (BioGRID) [PMID 31665637]; RAB14 (BioGRID) [PMID 25693804]; RABGAP1L (BioGRID) [PMID 35320721]; RACGAP1 (BioGRID) [PMID 25693804]; RACK1 (IntAct/BioGRID) [PMID 25665578]; RADX (BioGRID) [PMID 31665637]; RAE1 (BioGRID) [PMID 25693804, 31665637]; RAI14 (BioGRID) [PMID 33961781]; RANBP1 (IntAct/BioGRID) [PMID 25665578]; RB1 (IntAct) [PMID 12894224]; RBBP4 (BioGRID) [PMID 31665637]; RBM10 (BioGRID) [PMID 31665637]; RBM14 (BioGRID) [PMID 25693804, 31665637]; RBM15 (BioGRID) [PMID 25693804]; RBM19 (BioGRID) [PMID 25693804]; RBM25 (BioGRID) [PMID 25693804, 31665637].
IFI16 interacts with RBM28 (IntAct/BioGRID) [PMID 25665578, 25693804, 31665637]; RBM34 (IntAct/BioGRID) [PMID 25665578, 25693804, 31665637]; RBM39 (BioGRID) [PMID 31665637]; RBM4B (BioGRID) [PMID 31665637]; RBM8A (BioGRID) [PMID 25693804]; RCC2 (IntAct/BioGRID) [PMID 25665578]; RCL1 (BioGRID) [PMID 25693804, 31665637]; RCN2 (IntAct/BioGRID) [PMID 25665578, 31665637]; REXO4 (BioGRID) [PMID 25693804]; RFC1 (BioGRID) [PMID 31665637]; RFC2 (BioGRID) [PMID 25693804, 31665637]; RFC3 (BioGRID) [PMID 25693804]; RFX1 (BioGRID) [PMID 31665637]; RGPD3 (BioGRID) [PMID 25693804]; RGPD8 (BioGRID) [PMID 25693804]; RIOK1 (BioGRID) [PMID 31665637]; RIOX2 (BioGRID) [PMID 31665637]; RNF213 (BioGRID) [PMID 25693804]; RNF4 (BioGRID) [PMID 29180619]; RNF40 (BioGRID) [PMID 31665637]; RNH1 (IntAct/BioGRID) [PMID 25665578]; RP9 (BioGRID) [PMID 33961781]; RPA1 (BioGRID) [PMID 31665637]; RPF1 (BioGRID) [PMID 25693804]; RPF2 (IntAct/BioGRID) [PMID 25665578, 25693804].
IFI16 interacts with RPL10 (IntAct/BioGRID) [PMID 26496610]; RPL10A (BioGRID) [PMID 31665637]; RPL13 (BioGRID) [PMID 31665637]; RPL15 (BioGRID) [PMID 31665637]; RPL3 (BioGRID) [PMID 31665637]; RPL36A (BioGRID) [PMID 25693804]; RPL4 (BioGRID) [PMID 31665637]; RPL6 (BioGRID) [PMID 31665637]; RPL7 (BioGRID) [PMID 31665637]; RPL7A (BioGRID) [PMID 31665637]; RPL8 (BioGRID) [PMID 31665637]; RPLP0 (BioGRID) [PMID 31665637]; RPP30 (BioGRID) [PMID 25693804, 31665637]; RPP40 (BioGRID) [PMID 31665637]; RPS2 (BioGRID) [PMID 31665637]; RPS27A (BioGRID) [PMID 31665637]; RPS3 (BioGRID) [PMID 31665637]; RPS3A (BioGRID) [PMID 31665637]; RPS4X (BioGRID) [PMID 31665637]; RPS8 (BioGRID) [PMID 31665637]; RPSA (BioGRID) [PMID 31665637]; RRP1 (IntAct/BioGRID) [PMID 25665578, 25693804]; RRP12 (IntAct/BioGRID) [PMID 25665578, 25693804]; RRP15 (IntAct/BioGRID) [PMID 25665578, 31665637]; RRP1B (BioGRID) [PMID 25693804, 31665637].
IFI16 interacts with RRP8 (BioGRID) [PMID 25693804]; RRP9 (BioGRID) [PMID 25693804]; RRS1 (IntAct/BioGRID) [PMID 25665578, 25693804, 31665637]; RSBN1L (BioGRID) [PMID 31665637]; RSL1D1 (IntAct/BioGRID) [PMID 25665578, 31665637]; RSL24D1 (BioGRID) [PMID 25693804]; RUVBL2 (BioGRID) [PMID 31665637]; RYBP (IntAct) [PMID 34316702]; S100A8 (IntAct/BioGRID) [PMID 25665578]; S100A9 (IntAct/BioGRID) [PMID 25665578]; SAFB (IntAct/BioGRID) [PMID 25665578]; SAFB2 (IntAct/BioGRID) [PMID 25665578]; SAMD9 (BioGRID) [PMID 31665637]; SAP18 (BioGRID) [PMID 25693804]; SARS2 (IntAct/BioGRID) [PMID 25665578]; SART1 (BioGRID) [PMID 25693804, 31665637]; SART3 (BioGRID) [PMID 25693804]; SCARNA22 (BioGRID) [PMID 22751105]; SDAD1 (BioGRID) [PMID 31665637]; SDCBP (BioGRID) [PMID 25693804]; SEC13 (BioGRID) [PMID 25693804]; SEH1L (BioGRID) [PMID 25693804]; SENP3 (BioGRID) [PMID 25665578, 25693804]; SERBP1 (IntAct/BioGRID) [PMID 25665578, 31665637]; SF3A1 (BioGRID) [PMID 31665637].
IFI16 interacts with SF3A3 (BioGRID) [PMID 31665637]; SF3B1 (BioGRID) [PMID 31665637]; SF3B3 (BioGRID) [PMID 31665637]; SFPQ (BioGRID) [PMID 31665637]; SIPA1L3 (BioGRID) [PMID 31665637]; SKIC8 (BioGRID) [PMID 25693804]; SLC25A13 (BioGRID) [PMID 31665637]; SLC25A5 (BioGRID) [PMID 31665637]; SLC4A1AP (BioGRID) [PMID 31665637]; SLTM (IntAct/BioGRID) [PMID 25665578]; SMARCA1 (BioGRID) [PMID 25693804]; SMARCA5 (IntAct/BioGRID) [PMID 25665578, 25693804]; SMARCC1 (BioGRID) [PMID 31665637]; SMARCC2 (BioGRID) [PMID 25693804]; SMCHD1 (BioGRID) [PMID 25693804]; SMU1 (BioGRID) [PMID 25693804, 31665637]; SND1 (BioGRID) [PMID 31665637]; SNRNP27 (BioGRID) [PMID 25693804]; SNRNP70 (IntAct/BioGRID) [PMID 25665578]; SNRPA1 (BioGRID) [PMID 31665637]; SNU13 (BioGRID) [PMID 25693804]; SNX6 (BioGRID) [PMID 25693804]; SON (BioGRID) [PMID 25693804]; SP1 (IntAct/BioGRID) [PMID 22291595]; SP100 (BioGRID) [PMID 25693804].
IFI16 interacts with SPATS2 (BioGRID) [PMID 25693804, 31665637]; SPATS2L (BioGRID) [PMID 25693804, 31665637]; SPIN3 (BioGRID) [PMID 31665637]; SPTAN1 (BioGRID) [PMID 31665637]; SQSTM1 (BioGRID) [PMID 25693804]; SRBD1 (BioGRID) [PMID 31665637]; SRP68 (BioGRID) [PMID 25693804, 31665637]; SRP72 (BioGRID) [PMID 25693804]; SRPK1 (BioGRID) [PMID 25693804]; SRRM1 (BioGRID) [PMID 25693804]; SRRM2 (IntAct/BioGRID) [PMID 25665578, 31665637]; SRSF1 (BioGRID) [PMID 31665637]; SRSF11 (BioGRID) [PMID 31665637]; SRSF4 (BioGRID) [PMID 31665637]; SRSF5 (BioGRID) [PMID 31665637]; SRSF6 (BioGRID) [PMID 31665637]; SSB (BioGRID) [PMID 31665637]; SSRP1 (BioGRID) [PMID 25693804]; SSUH2 (BioGRID) [PMID 33961781]; STAU1 (BioGRID) [PMID 25693804]; STING1 (IntAct/BioGRID) [PMID 20890285, 26121674, 27764250, 30193098, 31665637]; STK3 (BioGRID) [PMID 25693804]; STK38 (BioGRID) [PMID 31665637]; SUMO1 (BioGRID) [PMID 25693804]; SUN1 (BioGRID) [PMID 25693804].
IFI16 interacts with SUN2 (BioGRID) [PMID 25693804]; SUPT16H (BioGRID) [PMID 25693804]; SUPT5H (BioGRID) [PMID 25693804]; SURF6 (BioGRID) [PMID 25665578]; SVIL (BioGRID) [PMID 25693804]; SYNCRIP (BioGRID) [PMID 31665637]; SYNE1 (BioGRID) [PMID 25693804]; SYNE2 (BioGRID) [PMID 25693804]; TAB1 (BioGRID) [PMID 31665637]; TAB3 (BioGRID) [PMID 31665637]; TAF4 (BioGRID) [PMID 31665637]; TASOR (BioGRID) [PMID 25693804]; TBCB (IntAct/BioGRID) [PMID 25665578]; TBL3 (IntAct/BioGRID) [PMID 25665578, 25693804, 31665637]; TCP1 (BioGRID) [PMID 31665637]; TEX10 (IntAct/BioGRID) [PMID 25665578, 25693804]; TFG (BioGRID) [PMID 25693804]; TIPARP (BioGRID) [PMID 35439318]; TJP1 (BioGRID) [PMID 25693804]; TKT (BioGRID) [PMID 25693804]; TLR9 (BioGRID) [PMID 30277474]; TMEM209 (BioGRID) [PMID 25693804]; TMEM43 (BioGRID) [PMID 25693804]; TMOD3 (BioGRID) [PMID 31665637]; TNKS1BP1 (BioGRID) [PMID 25693804].
IFI16 interacts with TOP1 (BioGRID) [PMID 31665637]; TOP2A (BioGRID) [PMID 25693804]; TOP2B (BioGRID) [PMID 25693804]; TOR1AIP1 (BioGRID) [PMID 25693804]; TP53 (IntAct/DIP/BioGRID/HPRD) [PMID 11146555, 21397192, 30193098]; TP53BP1 (IntAct/BioGRID/HPRD) [PMID 8910340, 29656893]; TPR (HPRD) [PMID 12513910]; TRAF6 (BioGRID) [PMID 30193098]; TRIM21 (BioGRID) [PMID 31665637, 33061806, 36380368]; TRIM26 (BioGRID) [PMID 25693804]; TRIM28 (BioGRID) [PMID 31665637, 35969079]; TRIM56 (BioGRID) [PMID 25693804]; TRIM67 (BioGRID) [PMID 36215168]; TRIP12 (IntAct/BioGRID) [PMID 25665578, 25693804]; TRMT1L (IntAct/BioGRID) [PMID 25665578, 31665637]; TRMT6 (BioGRID) [PMID 31665637]; TRMT61A (BioGRID) [PMID 31665637]; TSR1 (IntAct/BioGRID) [PMID 25665578, 25693804, 31665637]; TUBA1B (BioGRID) [PMID 31665637]; TUBB (BioGRID) [PMID 31665637]; U2AF2 (BioGRID) [PMID 26641092, 31665637]; U2SURP (BioGRID) [PMID 31665637]; UACA (BioGRID) [PMID 25693804]; UBA1 (BioGRID) [PMID 31665637]; UBA52 (BioGRID) [PMID 31665637].
IFI16 interacts with UBB (BioGRID) [PMID 31665637]; UBC (BioGRID) [PMID 31665637]; UBTF (BioGRID) [PMID 25693804]; UCHL1 (IntAct/BioGRID) [PMID 25665578]; UPF1 (IntAct/BioGRID) [PMID 25665578, 25693804]; UPF3B (BioGRID) [PMID 31665637]; URB1 (BioGRID) [PMID 25693804]; URB2 (BioGRID) [PMID 25693804]; USP10 (IntAct/BioGRID) [PMID 25665578, 31665637]; USP15 (BioGRID) [PMID 31665637]; USP36 (BioGRID) [PMID 25693804]; USP39 (BioGRID) [PMID 31665637]; USP7 (IntAct/BioGRID) [PMID 25665578, 25693804]; UTP11 (BioGRID) [PMID 25693804]; UTP14A (IntAct/BioGRID) [PMID 25665578, 25693804]; UTP15 (BioGRID) [PMID 25693804]; UTP18 (BioGRID) [PMID 25693804, 31665637]; UTP20 (IntAct/BioGRID) [PMID 25665578, 25693804]; UTP3 (BioGRID) [PMID 25693804]; UTP4 (IntAct/BioGRID) [PMID 25665578, 25693804]; UTP6 (IntAct/BioGRID) [PMID 25665578, 25693804]; VARS1 (IntAct/BioGRID) [PMID 25665578]; VIRMA (BioGRID) [PMID 29507755]; WDR12 (IntAct/BioGRID) [PMID 25665578, 25693804, 31665637]; WDR18 (BioGRID) [PMID 25693804].
IFI16 interacts with WDR3 (BioGRID) [PMID 25693804]; WDR36 (IntAct/BioGRID) [PMID 25665578, 25693804]; WDR43 (IntAct/BioGRID) [PMID 25665578, 25693804]; WDR46 (IntAct/BioGRID) [PMID 25665578, 25693804]; WDR74 (BioGRID) [PMID 25693804]; WDR75 (IntAct/BioGRID) [PMID 25665578, 25693804]; WDR77 (BioGRID) [PMID 31665637]; WTAP (BioGRID) [PMID 25693804]; XAB2 (BioGRID) [PMID 25693804]; XRCC5 (IntAct/BioGRID) [PMID 25665578, 31665637]; XRCC6 (IntAct/BioGRID) [PMID 25665578, 30585729, 31665637]; XRN1 (BioGRID) [PMID 25693804]; XRN2 (BioGRID) [PMID 31665637]; YBX1 (BioGRID) [PMID 31665637]; YBX3 (BioGRID) [PMID 31665637]; YTHDC1 (BioGRID) [PMID 25693804]; YTHDC2 (BioGRID) [PMID 25693804]; YWHAG (BioGRID) [PMID 31665637]; YWHAQ (BioGRID) [PMID 31665637]; YWHAZ (BioGRID) [PMID 31665637]; ZBTB18 (IntAct) [PMID 35800763]; ZC3H14 (BioGRID) [PMID 25693804]; ZC3H15 (BioGRID) [PMID 31665637]; ZC3HAV1 (BioGRID) [PMID 25693804, 31665637]; ZCCHC3 (IntAct/BioGRID) [PMID 25665578, 25693804].
IFI16 interacts with ZMPSTE24 (IntAct/BioGRID) [PMID 25665578]; ZNF148 (BioGRID) [PMID 31665637]; ZNF512 (BioGRID) [PMID 25693804, 31665637]; ZNF574 (BioGRID) [PMID 25693804]; ZNF579 (BioGRID) [PMID 25693804]; ZNF638 (BioGRID) [PMID 25693804].